Relations of Homo sapiens PSMG1 in curated interaction databases, through Pathway Commons

PSMG1 interacts with ACO1 (BioGRID) [PMID 22863883]; AIFM1 (BioGRID) [PMID 35831314]; APEX1 (BioGRID) [PMID 22863883]; AURKB (IntAct/BioGRID) [PMID 32707033]; BAG3 (BioGRID) [PMID 23824909]; BRCA1 (BioGRID) [PMID 22990118]; BRD2 (BioGRID) [PMID 30554943]; BRD3 (BioGRID) [PMID 30554943]; BRD4 (BioGRID) [PMID 30554943, 32416067]; CA10 (IntAct/BioGRID) [PMID 26186194, 28514442, 33961781]; CAMK4 (IntAct/BioGRID) [PMID 32707033]; CAPZA1 (BioGRID) [PMID 22863883]; CAPZA2 (BioGRID) [PMID 22863883]; CCDC22 (BioGRID) [PMID 26344197]; CDK7 (BioGRID) [PMID 36042349]; CEP120 (IntAct/BioGRID) [PMID 27173435]; CEP152 (IntAct/BioGRID) [PMID 26638075]; CSDE1 (IntAct) [PMID 35914814]; CSNK2A2 (BioGRID) [PMID 35271311]; CTNNB1 (BIND) [PMID 15304487]; CUL1 (IntAct/BioGRID) [PMID 21145461]; DENND4A (BIND) [PMID 14980218]; DONSON (BioGRID) [PMID 35271311]; E2F1 (BIND) [PMID 12808131]; E2F4 (BIND) [PMID 15525513, 15782160].
PSMG1 interacts with EHD4 (BioGRID) [PMID 22863883]; ESR1 (BIND) [PMID 15304487, 15345050, 16009131]; FAM89B (BioGRID) [PMID 33961781]; FN1 (IntAct/BioGRID) [PMID 19738201]; FOXA1 (BIND) [PMID 16009131]; FOXR2 (IntAct/BioGRID) [PMID 28514442, 33961781]; H3-4 (BIND) [PMID 15680324]; H4C1 (BIND) [PMID 15345777]; H4C11 (BIND) [PMID 15345777]; H4C12 (BIND) [PMID 15345777]; H4C13 (BIND) [PMID 15345777]; H4C14 (BIND) [PMID 15345777]; H4C15 (BIND) [PMID 15345777]; H4C16 (BIND) [PMID 15345777]; H4C2 (BIND) [PMID 15345777]; H4C3 (BIND) [PMID 15345777]; H4C4 (BIND) [PMID 15345777]; H4C5 (BIND) [PMID 15345777]; H4C6 (BIND) [PMID 15345777]; H4C8 (BIND) [PMID 15345777]; H4C9 (BIND) [PMID 15345777]; HEATR6 (BIND) [PMID 16009131]; HNRNPC (BioGRID) [PMID 35831314]; HNRNPH1 (BioGRID) [PMID 26760575]; HSPD1 (IntAct/BioGRID) [PMID 30021884].
PSMG1 interacts with LGALS1 (BioGRID) [PMID 22863883]; LRRK2 (IntAct) [PMID 24947832]; MAPT (IntAct) [PMID 35063084]; MAX (BIND) [PMID 12808131]; MED1 (BIND) [PMID 15989967]; MED11 (BIND) [PMID 15989967]; MED19 (BIND) [PMID 15989967]; MED21 (BIND) [PMID 15989967]; MED25 (BIND) [PMID 15989967]; MYC (BIND) [PMID 12808131]; NBR1 (BioGRID) [PMID 33545068]; NOL3 (BioGRID) [PMID 22863883]; NPM1 (BioGRID) [PMID 34079125]; NRIP3 (BioGRID) [PMID 33961781]; PADI4 (BIND) [PMID 15345777]; PAFAH1B2 (BioGRID) [PMID 26344197]; PFKL (BioGRID) [PMID 26344197]; PFKM (BioGRID) [PMID 26344197]; PFKP (BioGRID) [PMID 26344197]; PHAF1 (BioGRID) [PMID 33961781]; POLR2A (BIND) [PMID 15899964, 16009131]; POLR3E (BioGRID) [PMID 35271311]; POMP (IntAct/BioGRID) [PMID 17189198, 27173435, 35271311]; PPARD (BioGRID) [PMID 18793612]; PRKAR1A (IntAct) [PMID 35914814].
PSMG1 interacts with PRKAR1B (IntAct/BioGRID) [PMID 32296183]; PRKN (BioGRID) [PMID 35256949]; PRRC1 (BioGRID) [PMID 26344197]; PSMA1 (IntAct/BioGRID) [PMID 26186194, 28514442, 29568061, 33961781, 35271311]; PSMA2 (BioGRID) [PMID 17189198, 19193609, 33961781, 35271311]; PSMA3 (BioGRID) [PMID 35271311]; PSMA4 (BioGRID) [PMID 35271311]; PSMA5 (BioGRID) [PMID 17189198, 33961781, 35271311]; PSMA6 (BioGRID) [PMID 17189198, 35271311]; PSMA7 (BioGRID) [PMID 17189198, 33961781, 35271311]; PSMB1 (IntAct/BioGRID) [PMID 28514442, 33961781, 35271311]; PSMB2 (IntAct/BioGRID) [PMID 28514442, 33961781, 35271311]; PSMB3 (IntAct/BioGRID) [PMID 28514442, 33961781, 35271311]; PSMB4 (IntAct/BioGRID) [PMID 28514442, 33961781]; PSMB6 (BioGRID) [PMID 35271311]; PSMB7 (IntAct/BioGRID) [PMID 26186194, 28514442, 33961781, 35271311]; PSMB9 (IntAct/BioGRID) [PMID 26186194, 28514442, 30833792, 33961781]; PSMC1 (BioGRID) [PMID 35271311]; PSMC3 (BioGRID) [PMID 35271311]; PSMC4 (BioGRID) [PMID 35271311]; PSMC5 (BioGRID) [PMID 35271311]; PSMD1 (BioGRID) [PMID 35271311]; PSMD11 (BioGRID) [PMID 35271311]; PSMD3 (BioGRID) [PMID 35271311]; PSMD4 (BioGRID) [PMID 35271311].
PSMG1 interacts with PSMD6 (BioGRID) [PMID 35271311]; PSME4 (BioGRID) [PMID 35271311]; PSMF1 (BioGRID) [PMID 35271311]; PSMG2 (IntAct/BioGRID) [PMID 17189198, 22939629, 26109405, 26186194, 26344197, 28514442 and 4 more]; PSMG3 (BioGRID) [PMID 17189198, 35271311]; PSMG4 (BioGRID) [PMID 35271311]; RAF1 (IntAct/BioGRID) [PMID 32707033]; RARA (BioGRID) [PMID 34079125]; RBL2 (BIND) [PMID 15525513]; RHBDF1 (BioGRID) [PMID 26109405]; RTRAF (BioGRID) [PMID 26344197]; SEC23A (BioGRID) [PMID 22863883]; SEM1 (IntAct/BioGRID) [PMID 24811749]; SMAD7 (BioGRID) [PMID 33961781]; SNRNP70 (IntAct) [PMID 35914814]; SOST (BioGRID) [PMID 33961781]; SP1 (BIND) [PMID 14980218]; SPATA8 (IntAct/BioGRID) [PMID 28514442, 33961781]; SPTAN1 (IntAct) [PMID 35914814]; TAF1 (BIND) [PMID 12808131, 15899964]; TAF1B (BioGRID) [PMID 35271311]; TGOLN2 (BioGRID) [PMID 35696571]; TP53 (BIND) [PMID 14980218]; TRIM28 (BioGRID) [PMID 29955894]; TRIM67 (BioGRID) [PMID 36215168].
PSMG1 interacts with UBC (BioGRID) [PMID 27182664]; UBE2A (IntAct) [PMID 35914814]; UCHL5 (BioGRID) [PMID 35271311]; WARS1 (BioGRID) [PMID 26344197]; XAGE3 (IntAct/BioGRID) [PMID 28514442, 33961781]; YME1L1 (IntAct) [PMID 35914814]; ZRANB1 (BioGRID) [PMID 35944360].
PSMG1 is in a complex with PSMG2 (IntAct/CORUM) [PMID 14681455, 16251969, 35451017].